microRNA set: MIR181A1HG
Species: Homo sapiens
Database: miEAA, NPInter mature

microRNAs (9):
hsa-miR-410-3p, hsa-miR-3167, hsa-miR-320b, hsa-miR-590-3p, hsa-miR-4429, hsa-miR-320c, hsa-miR-320d, hsa-miR-129-5p, hsa-miR-21-3p
